Relations of Homo sapiens ABCG4 in curated interaction databases, through Pathway Commons

ABCG4 interacts with ABCG1 (IntAct/HPRD) [PMID 15240127, 16870176]; GPR152 (IntAct/BioGRID) [PMID 32296183]; NEDD4 (BioGRID) [PMID 31159502]; PDCD6IP (BioGRID) [PMID 31159502]; PLEKHF2 (IntAct/BioGRID) [PMID 32296183]; SGTB (IntAct/BioGRID) [PMID 32296183]; TMEM50A (IntAct/BioGRID) [PMID 32296183]; WFS1 (IntAct) [PMID 32814053]; ZDHHC17 (IntAct/BioGRID) [PMID 24705354].